Organism: Rattus norvegicus
Source: miEAA, GO Annotations indirect mature

microRNAs (2):
- rno-miR-23a-3p
- rno-miR-500-3p

microRNA set: glutamate decarboxylase activity (GO:0004351)
